Transcription factor: AT5G45580 (part 4 of 5)
Species: Arabidopsis thaliana
Database: AGRIS AtRegNet

DAP-seq targets, PMID 27203113, continued:
AT5G12450, AT5G12850, AT5G12920, AT5G12940, AT5G12960, AT5G12970, AT5G13070, AT5G13090, AT5G13130, AT5G13181, AT5G13240, AT5G13250, AT5G13260, AT5G13310, AT5G13340, AT5G13400, AT5G13410, AT5G13430, AT5G13475, AT5G13520, AT5G13548, AT5G13590, AT5G13600, AT5G13610, AT5G13660,
AT5G13720, AT5G13760, AT5G13770, AT5G13917, AT5G13920, AT5G13940, AT5G13980, AT5G14035, AT5G14080, AT5G14130, AT5G14140, AT5G14210, AT5G14260, AT5G14330, AT5G14370, AT5G14390, AT5G14430, AT5G14450, AT5G14480, AT5G14500, AT5G14560, AT5G14580, AT5G14590, AT5G14650, AT5G14680,
AT5G14690, AT5G14710, AT5G14730, AT5G14770, AT5G14790, AT5G14850, AT5G14860, AT5G14880, AT5G14900, AT5G14980, AT5G15000, AT5G15030, AT5G15060, AT5G15140, AT5G15175, AT5G15320, AT5G15390, AT5G15400, AT5G15420, AT5G15500, AT5G15546, AT5G15570, AT5G15660, AT5G15690, AT5G15725,
AT5G15790, AT5G15940, AT5G15950, AT5G16030, AT5G16070, AT5G16090, AT5G16110, AT5G16130, AT5G16200, AT5G16210, AT5G16220, AT5G16240, AT5G16330, AT5G16336, AT5G16410, AT5G16420, AT5G16450, AT5G16453, AT5G16460, AT5G16470, AT5G16520, AT5G16590, AT5G16610, AT5G16700, AT5G16720,
AT5G16740, AT5G16870, AT5G16930, AT5G16960, AT5G17000, AT5G17070, AT5G17130, AT5G17150, AT5G17210, AT5G17270, AT5G17340, AT5G17360, AT5G17410, AT5G17460, AT5G17560, AT5G17570, AT5G17590, AT5G17610, AT5G17650, AT5G17680, AT5G17725, AT5G17740, AT5G17780, AT5G17840, AT5G17900,
AT5G17910, AT5G17930, AT5G17980, AT5G18040, AT5G18130, AT5G18190, AT5G18200, AT5G18220, AT5G18250, AT5G18310, AT5G18320, AT5G18330, AT5G18340, AT5G18360, AT5G18362, AT5G18370, AT5G18407, AT5G18470, AT5G18490, AT5G18525, AT5G18540, AT5G18550, AT5G18600, AT5G18630, AT5G18633,
AT5G18650, AT5G18730, AT5G18740, AT5G18750, AT5G18755, AT5G18850, AT5G18910, AT5G18940, AT5G18970, AT5G19030, AT5G19090, AT5G19095, AT5G19097, AT5G19151, AT5G19165, AT5G19172, AT5G19210, AT5G19221, AT5G19250, AT5G19257, AT5G19340, AT5G19390, AT5G19420, AT5G19430, AT5G19485,
AT5G19500, AT5G19540, AT5G19570, AT5G19640, AT5G19720, AT5G19740, AT5G19750, AT5G19810, AT5G19840, AT5G19950, AT5G20030, AT5G20050, AT5G20160, AT5G20165, AT5G20180, AT5G20190, AT5G20220, AT5G20260, AT5G20370, AT5G20447, AT5G20560, AT5G20670, AT5G20700, AT5G20760, AT5G20790,
AT5G20800, AT5G20820, AT5G20840, AT5G20870, AT5G20885, AT5G20890, AT5G20970, AT5G21020, AT5G21050, AT5G21060, AT5G21080, AT5G21090, AT5G21110, AT5G21130, AT5G21535, AT5G21910, AT5G21940, AT5G22080, AT5G22090, AT5G22160, AT5G22200, AT5G22210, AT5G22270, AT5G22310, AT5G22390,
AT5G22400, AT5G22530, AT5G22600, AT5G22610, AT5G22680, AT5G22730, AT5G22780, AT5G22791, AT5G22792, AT5G22840, AT5G22860, AT5G22890, AT5G22930, AT5G23100, AT5G23110, AT5G23170, AT5G23390, AT5G23430, AT5G23460, AT5G23480, AT5G23490, AT5G23510, AT5G23575, AT5G23600, AT5G23610,
AT5G23650, AT5G23665, AT5G23690, AT5G23700, AT5G23750, AT5G23850, AT5G23903, AT5G23910, AT5G23920, AT5G23955, AT5G24000, AT5G24050, AT5G24060, AT5G24080, AT5G24180, AT5G24190, AT5G24200, AT5G24230, AT5G24260, AT5G24316, AT5G24318, AT5G24320, AT5G24350, AT5G24450, AT5G24460,
AT5G24557, AT5G24570, AT5G24580, AT5G24600, AT5G24610, AT5G24620, AT5G24650, AT5G24710, AT5G24735, AT5G24740, AT5G24750, AT5G24775, AT5G24790, AT5G24810, AT5G24830, AT5G24870, AT5G24890, AT5G24915, AT5G24940, AT5G24970, AT5G25000, AT5G25050, AT5G25070, AT5G25100, AT5G25102,
AT5G25210, AT5G25280, AT5G25300, AT5G25400, AT5G25410, AT5G25415, AT5G25430, AT5G25440, AT5G25475, AT5G25490, AT5G25530, AT5G25560, AT5G25580, AT5G25590, AT5G25615, AT5G25625, AT5G25750, AT5G25754, AT5G25790, AT5G25820, AT5G25840, AT5G25850, AT5G25920, AT5G25930, AT5G25970,
AT5G25990, AT5G26015, AT5G26020, AT5G26060, AT5G26080, AT5G26114, AT5G26146, AT5G26200, AT5G26220, AT5G26250, AT5G26280, AT5G26286, AT5G26290, AT5G26300, AT5G26320, AT5G26330, AT5G26600, AT5G26610, AT5G26617, AT5G26620, AT5G26622, AT5G26670, AT5G26673, AT5G26690, AT5G26692,
AT5G26710, AT5G26720, AT5G26730, AT5G26749, AT5G26760, AT5G26800, AT5G26830, AT5G26840, AT5G26990, AT5G27010, AT5G27095, AT5G27220, AT5G27230, AT5G27238, AT5G27280, AT5G27290, AT5G27300, AT5G27345, AT5G27480, AT5G27490, AT5G27530, AT5G27690, AT5G27705, AT5G27710, AT5G27730,
AT5G27750, AT5G27760, AT5G27770, AT5G27800, AT5G27810, AT5G27845, AT5G27860, AT5G27870, AT5G27895, AT5G27902, AT5G27905, AT5G27925, AT5G27950, AT5G27970, AT5G27990, AT5G28000, AT5G28053, AT5G28065, AT5G28085, AT5G28143, AT5G28145, AT5G28150, AT5G28190, AT5G28200, AT5G28210,
AT5G28225, AT5G28240, AT5G28253, AT5G28262, AT5G28295, AT5G28300, AT5G28310, AT5G28405, AT5G28410, AT5G28442, AT5G28469, AT5G28470, AT5G28500, AT5G28545, AT5G28580, AT5G28605, AT5G28627, AT5G28637, AT5G28641, AT5G28642, AT5G28643, AT5G28662, AT5G28700, AT5G28710, AT5G28740,
AT5G28765, AT5G28773, AT5G28820, AT5G28821, AT5G28850, AT5G28886, AT5G28900, AT5G28920, AT5G28928, AT5G28937, AT5G28940, AT5G28960, AT5G29043, AT5G29562, AT5G29624, AT5G29629, AT5G29708, AT5G30460, AT5G30520, AT5G30584, AT5G30648, AT5G31536, AT5G32450, AT5G32470, AT5G32471,
AT5G32605, AT5G32627, AT5G32630, AT5G32690, AT5G32825, AT5G32950, AT5G32975, AT5G33175, AT5G33240, AT5G33253, AT5G33280, AT5G33300, AT5G33370, AT5G33380, AT5G33393, AT5G33398, AT5G33399, AT5G33410, AT5G33415, AT5G33420, AT5G33436, AT5G33715, AT5G33990, AT5G34431, AT5G34560,
AT5G34780, AT5G34828, AT5G34832, AT5G34833, AT5G34847, AT5G34854, AT5G34868, AT5G34869, AT5G34930, AT5G35050, AT5G35110, AT5G35130, AT5G35180, AT5G35207, AT5G35230, AT5G35240, AT5G35290, AT5G35310, AT5G35331, AT5G35340, AT5G35344, AT5G35370, AT5G35375, AT5G35400, AT5G35420,
AT5G35425, AT5G35460, AT5G35475, AT5G35480, AT5G35510, AT5G35526, AT5G35535, AT5G35540, AT5G35555, AT5G35601, AT5G35603, AT5G35604, AT5G35605, AT5G35610, AT5G35631, AT5G35680, AT5G35695, AT5G35698, AT5G35710, AT5G35732, AT5G35738, AT5G35740, AT5G35753, AT5G35777, AT5G35780,
AT5G35796, AT5G35798, AT5G35800, AT5G35805, AT5G35810, AT5G35890, AT5G35912, AT5G35926, AT5G35930, AT5G35932, AT5G35950, AT5G35960, AT5G35965, AT5G36090, AT5G36100, AT5G36125, AT5G36160, AT5G36190, AT5G36226, AT5G36228, AT5G36230, AT5G36260, AT5G36290, AT5G36903, AT5G36930,
AT5G36935, AT5G36980, AT5G37010, AT5G37030, AT5G37070, AT5G37080, AT5G37120, AT5G37130, AT5G37150, AT5G37160, AT5G37170, AT5G37240, AT5G37270, AT5G37290, AT5G37310, AT5G37360, AT5G37381, AT5G37410, AT5G37420, AT5G37430, AT5G37442, AT5G37460, AT5G37470, AT5G37474, AT5G37478,
AT5G37490, AT5G37520, AT5G37540, AT5G37570, AT5G37590, AT5G37620, AT5G37667, AT5G37670, AT5G37710, AT5G37740, AT5G37760, AT5G37790, AT5G37872, AT5G37890, AT5G37900, AT5G37910, AT5G37920, AT5G37930, AT5G37950, AT5G37960, AT5G37980, AT5G37990, AT5G38005, AT5G38010, AT5G38020,
AT5G38035, AT5G38090, AT5G38170, AT5G38180, AT5G38195, AT5G38197, AT5G38200, AT5G38210, AT5G38220, AT5G38230, AT5G38240, AT5G38275, AT5G38285, AT5G38340, AT5G38344, AT5G38350, AT5G38380, AT5G38390, AT5G38396, AT5G38460, AT5G38490, AT5G38520, AT5G38565, AT5G38570, AT5G38580,
AT5G38590, AT5G38600, AT5G38640, AT5G38650, AT5G38680, AT5G38700, AT5G38710, AT5G38750, AT5G38820, AT5G38870, AT5G38940, AT5G39000, AT5G39010, AT5G39020, AT5G39030, AT5G39240, AT5G39350, AT5G39380, AT5G39410, AT5G39430, AT5G39450, AT5G39471, AT5G39473, AT5G39540, AT5G39600,
AT5G39785, AT5G39790, AT5G39850, AT5G39865, AT5G39890, AT5G39940, AT5G39980, AT5G39995, AT5G40020, AT5G40030, AT5G40040, AT5G40090, AT5G40140, AT5G40150, AT5G40190, AT5G40270, AT5G40300, AT5G40310, AT5G40316, AT5G40320, AT5G40410, AT5G40450, AT5G40470, AT5G40490, AT5G40510,
AT5G40530, AT5G40570, AT5G40595, AT5G40630, AT5G40670, AT5G40690, AT5G40790, AT5G40810, AT5G40847, AT5G40855, AT5G40860, AT5G40880, AT5G40910, AT5G40920, AT5G41050, AT5G41110, AT5G41120, AT5G41190, AT5G41310, AT5G41320, AT5G41330, AT5G41380, AT5G41400, AT5G41401, AT5G41420,
AT5G41430, AT5G41460, AT5G41470, AT5G41505, AT5G41510, AT5G41530, AT5G41540, AT5G41550, AT5G41590, AT5G41605, AT5G41614, AT5G41630, AT5G41660, AT5G41670, AT5G41680, AT5G41685, AT5G41720, AT5G41730, AT5G41760, AT5G41774, AT5G41800, AT5G41830, AT5G41840, AT5G41850, AT5G41900,
AT5G41920, AT5G41960, AT5G41970, AT5G42000, AT5G42053, AT5G42146, AT5G42210, AT5G42223, AT5G42265, AT5G42290, AT5G42310, AT5G42320, AT5G42323, AT5G42360, AT5G42410, AT5G42420, AT5G42460, AT5G42490, AT5G42500, AT5G42510, AT5G42570, AT5G42591, AT5G42610, AT5G42635, AT5G42640,
AT5G42645, AT5G42670, AT5G42740, AT5G42760, AT5G42825, AT5G42830, AT5G42840, AT5G42850, AT5G42880, AT5G42965, AT5G43020, AT5G43040, AT5G43120, AT5G43150, AT5G43175, AT5G43180, AT5G43211, AT5G43390, AT5G43420, AT5G43460, AT5G43530, AT5G43535, AT5G43560, AT5G43620, AT5G43670,
AT5G43680, AT5G43745, AT5G43820, AT5G43910, AT5G43950, AT5G44000, AT5G44040, AT5G44060, AT5G44065, AT5G44080, AT5G44090, AT5G44170, AT5G44250, AT5G44260, AT5G44270, AT5G44300, AT5G44320, AT5G44330, AT5G44375, AT5G44390, AT5G44400, AT5G44410, AT5G44417, AT5G44450, AT5G44470,
AT5G44530, AT5G44540, AT5G44562, AT5G44568, AT5G44572, AT5G44630, AT5G44690, AT5G44705, AT5G44720, AT5G44730, AT5G44760, AT5G44820, AT5G44830, AT5G44925, AT5G44940, AT5G44970, AT5G44973, AT5G45020, AT5G45030, AT5G45095, AT5G45120, AT5G45170, AT5G45190, AT5G45210, AT5G45220,
AT5G45230, AT5G45240, AT5G45275, AT5G45280, AT5G45310, AT5G45350, AT5G45410, AT5G45428, AT5G45440, AT5G45530, AT5G45560, AT5G45570, AT5G45580, AT5G45620, AT5G45630, AT5G45640, AT5G45650, AT5G45690, AT5G45715, AT5G45720, AT5G45740, AT5G45790, AT5G45920, AT5G45950, AT5G45960,
AT5G45990, AT5G46020, AT5G46040, AT5G46060, AT5G46070, AT5G46080, AT5G46105, AT5G46130, AT5G46140, AT5G46150, AT5G46170, AT5G46190, AT5G46220, AT5G46230, AT5G46260, AT5G46295, AT5G46310, AT5G46460, AT5G46510, AT5G46580, AT5G46595, AT5G46600, AT5G46610, AT5G46630, AT5G46645,
AT5G46680, AT5G46710, AT5G46720, AT5G46730, AT5G46770, AT5G46850, AT5G46871, AT5G46890, AT5G46900, AT5G46910, AT5G46920, AT5G46950, AT5G47000, AT5G47020, AT5G47030, AT5G47050, AT5G47060, AT5G47070, AT5G47130, AT5G47160, AT5G47210, AT5G47250, AT5G47310, AT5G47380, AT5G47390,
AT5G47420, AT5G47430, AT5G47435, AT5G47455, AT5G47490, AT5G47540, AT5G47570, AT5G47690, AT5G47700, AT5G47730, AT5G47740, AT5G47830, AT5G47860, AT5G47900, AT5G47920, AT5G47950, AT5G47980, AT5G48060, AT5G48110, AT5G48130, AT5G48240, AT5G48270, AT5G48310, AT5G48360, AT5G48370,
AT5G48420, AT5G48430, AT5G48490, AT5G48500, AT5G48510, AT5G48530, AT5G48550, AT5G48560, AT5G48570, AT5G48630, AT5G48650, AT5G48675, AT5G48690, AT5G48710, AT5G48740, AT5G48775, AT5G48800, AT5G48830, AT5G48940, AT5G48960, AT5G49015, AT5G49060, AT5G49090, AT5G49120, AT5G49138,
AT5G49140, AT5G49170, AT5G49210, AT5G49215, AT5G49220, AT5G49320, AT5G49380, AT5G49400, AT5G49410, AT5G49420, AT5G49430, AT5G49470, AT5G49525, AT5G49530, AT5G49540, AT5G49610, AT5G49665, AT5G49690, AT5G49790, AT5G49850, AT5G49860, AT5G49870, AT5G49900, AT5G49990, AT5G50020,
AT5G50110, AT5G50111, AT5G50120, AT5G50130, AT5G50140, AT5G50150, AT5G50170, AT5G50180, AT5G50230, AT5G50270, AT5G50290, AT5G50310, AT5G50340, AT5G50350, AT5G50360, AT5G50370, AT5G50423, AT5G50450, AT5G50460, AT5G50760, AT5G50780, AT5G50805, AT5G50860, AT5G50930, AT5G50940,
AT5G50990, AT5G51010, AT5G51080, AT5G51110, AT5G51130, AT5G51140, AT5G51150, AT5G51170, AT5G51180, AT5G51260, AT5G51280, AT5G51320, AT5G51340, AT5G51400, AT5G51420, AT5G51490, AT5G51530, AT5G51570, AT5G51580, AT5G51590, AT5G51630, AT5G51670, AT5G51680, AT5G51730, AT5G51740,
AT5G51770, AT5G51780, AT5G51795, AT5G51800, AT5G51840, AT5G51880, AT5G51920, AT5G51950, AT5G52010, AT5G52050, AT5G52055, AT5G52410, AT5G52415, AT5G52420, AT5G52450, AT5G52530, AT5G52540, AT5G52580, AT5G52605, AT5G52610, AT5G52780, AT5G52820, AT5G52880, AT5G52882, AT5G52890,
AT5G52940, AT5G52950, AT5G53030, AT5G53048, AT5G53140, AT5G53150, AT5G53205, AT5G53220, AT5G53240, AT5G53310, AT5G53360, AT5G53380, AT5G53410, AT5G53420, AT5G53440, AT5G53451, AT5G53500, AT5G53570, AT5G53588, AT5G53590, AT5G53592, AT5G53620, AT5G53680, AT5G53720, AT5G53750,
AT5G53770, AT5G53790, AT5G53800, AT5G53820, AT5G53830, AT5G53880, AT5G53905, AT5G53930, AT5G53940, AT5G53960, AT5G54010, AT5G54030, AT5G54064, AT5G54090, AT5G54095, AT5G54130, AT5G54145, AT5G54165, AT5G54220, AT5G54340, AT5G54375, AT5G54420, AT5G54480, AT5G54530, AT5G54569,
AT5G54580, AT5G54585, AT5G54620, AT5G54630, AT5G54660, AT5G54661, AT5G54700, AT5G54710, AT5G54720, AT5G54760, AT5G54780, AT5G54790, AT5G54820, AT5G54830, AT5G54890, AT5G54940, AT5G54950, AT5G54970, AT5G55050, AT5G55060, AT5G55125, AT5G55270, AT5G55510, AT5G55530, AT5G55565,
AT5G55570, AT5G55640, AT5G55690, AT5G55800, AT5G55830, AT5G55840, AT5G55870, AT5G55896, AT5G55950, AT5G55970, AT5G55980, AT5G56040, AT5G56061, AT5G56070, AT5G56120, AT5G56160, AT5G56190, AT5G56200, AT5G56310, AT5G56325, AT5G56380, AT5G56390, AT5G56440, AT5G56452, AT5G56460,
AT5G56520, AT5G56530, AT5G56544, AT5G56560, AT5G56570, AT5G56690, AT5G56730, AT5G56790, AT5G56800, AT5G56820, AT5G56830, AT5G56840, AT5G56850, AT5G56900, AT5G56920, AT5G56960, AT5G56975, AT5G56980, AT5G57000, AT5G57060, AT5G57070, AT5G57100, AT5G57120, AT5G57123, AT5G57126,
AT5G57130, AT5G57200, AT5G57210, AT5G57230, AT5G57270, AT5G57290, AT5G57310, AT5G57340, AT5G57345, AT5G57391, AT5G57400, AT5G57480, AT5G57500, AT5G57535, AT5G57580, AT5G57610, AT5G57640, AT5G57700, AT5G57710, AT5G57790, AT5G57815, AT5G57820, AT5G57830, AT5G57840, AT5G57885,
AT5G57950, AT5G57970, AT5G58005, AT5G58030, AT5G58280, AT5G58412, AT5G58530, AT5G58595, AT5G58610, AT5G58640, AT5G58660, AT5G58680, AT5G58750, AT5G58820, AT5G58840, AT5G58900, AT5G58930, AT5G58950, AT5G59020, AT5G59050, AT5G59080, AT5G59130, AT5G59210, AT5G59230, AT5G59250,
AT5G59270, AT5G59350, AT5G59360, AT5G59410, AT5G59450, AT5G59470, AT5G59480, AT5G59540, AT5G59610, AT5G59660, AT5G59662, AT5G59690, AT5G59700, AT5G59732, AT5G59740, AT5G59760, AT5G59840, AT5G59850, AT5G59930, AT5G59940, AT5G59945, AT5G59960, AT5G59990, AT5G60060, AT5G60080,
AT5G60090, AT5G60160, AT5G60190, AT5G60350, AT5G60390, AT5G60400, AT5G60430, AT5G60570, AT5G60580, AT5G60590, AT5G60610, AT5G60680, AT5G60700, AT5G60710, AT5G60720, AT5G60750, AT5G60760, AT5G60930, AT5G60945, AT5G60990, AT5G61100, AT5G61110, AT5G61120, AT5G61140, AT5G61190,
AT5G61200, AT5G61220, AT5G61260, AT5G61330, AT5G61360, AT5G61390, AT5G61445, AT5G61470, AT5G61510, AT5G61530, AT5G61540, AT5G61560, AT5G61570, AT5G61590, AT5G61620, AT5G61670, AT5G61865, AT5G61940, AT5G61950, AT5G61970, AT5G62065, AT5G62110, AT5G62140, AT5G62340, AT5G62420,
AT5G62460, AT5G62550, AT5G62560, AT5G62570, AT5G62576, AT5G62623, AT5G62650, AT5G62720, AT5G62730, AT5G62780, AT5G62820, AT5G62840, AT5G62890, AT5G62900, AT5G62910, AT5G62950, AT5G62960, AT5G62970, AT5G63040, AT5G63063, AT5G63070, AT5G63130, AT5G63135, AT5G63150, AT5G63170,
AT5G63190, AT5G63195, AT5G63340, AT5G63350, AT5G63390, AT5G63440, AT5G63550, AT5G63630, AT5G63640, AT5G63680, AT5G63690, AT5G63700, AT5G63740, AT5G63930, AT5G63940, AT5G63941, AT5G63960, AT5G63990, AT5G64010, AT5G64090, AT5G64120, AT5G64160, AT5G64180, AT5G64190, AT5G64220,
AT5G64230, AT5G64270, AT5G64320, AT5G64420, AT5G64430, AT5G64450, AT5G64480, AT5G64490, AT5G64501, AT5G64550, AT5G64552, AT5G64572, AT5G64600, AT5G64650, AT5G64670, AT5G64680, AT5G64685, AT5G64690, AT5G64710, AT5G64735, AT5G64790, AT5G64816, AT5G64880, AT5G64970, AT5G65015,
AT5G65100, AT5G65130, AT5G65166, AT5G65207, AT5G65220, AT5G65240, AT5G65274, AT5G65290, AT5G65300, AT5G65340, AT5G65380, AT5G65470, AT5G65480, AT5G65490, AT5G65500, AT5G65520, AT5G65530, AT5G65620, AT5G65660, AT5G65676, AT5G65685, AT5G65687, AT5G65820, AT5G65850, AT5G65860,
AT5G65900, AT5G65910, AT5G65925, AT5G65980, AT5G66010, AT5G66070, AT5G66120, AT5G66270, AT5G66290, AT5G66330, AT5G66440, AT5G66558, AT5G66560, AT5G66600, AT5G66631, AT5G66650, AT5G66710, AT5G66720, AT5G66770, AT5G66810, AT5G66817, AT5G66820, AT5G66830, AT5G66890, AT5G66900,
AT5G66940, AT5G66960, AT5G66980, AT5G67050, AT5G67140, AT5G67150, AT5G67170, AT5G67200, AT5G67265, AT5G67290, AT5G67340, AT5G67385, AT5G67390, AT5G67430, AT5G67490, AT5G67640, AT5MAT, ATAF1, AtATG18a, ATATH8, ATB' DELTA, ATBCAT-5, ATBET12, ATBETAFRUCT4, ATC,
ATCAD4, ATCHR12, ATCHX1, ATCHX5, ATCHX7, ATCHX8, ATCRT1, ATCS, ATCSLA09, ATCSLB05, ATCSLC08, ATE2, ATE2F2, ATERDJ3A, ATFP8, ATG13, ATG18B, ATG18C, ATG2, ATG3, ATG8B, ATG8E, ATG8F, ATG8G, ATG8H,
ATGA2OX1, ATHAL3B, ATHB-15, AtHB23, ATHM2, ATI1, ATI2, ATIM, AtIPCS2, AtIPCS3, ATK4, AtkdsA1, ATL15, ATL3, ATL5, ATL63, ATL8, ATL9, ATM, ATM1, ATMAP4K ALPHA1, ATMAP65-6, ATMDAR2, ATMIN7, ATML1,
ATMND1, ATMRK1, ATMS1, AtMT4b, ATMYC1, ATN1, ATOZI1, ATP-PRT1, ATP-PRT2, ATP5, ATPC1, ATPC2, ATPMEPCRC, ATPXG2, ATR, ATRER1C1, ATRX, AtRZ-1c, ATS, ATS1, ATS2, ATS9, ATSAC1, ATSAC1B, ATSDI1,
AtSec20, ATSERAT3;1, ATSK12, ATSPO11-1, AtSPO22, ATSPS4F, ATSTE24, ATSUV3, ATSYTF, ATU2AF65A, ATX2, AUF1, AUF2, AUG2, AUG4, AUG5, AUG7, AUL1, AUR1, AUX1, AVA-P1, AVA-P4, AVP1, AXR3, AXS2,
AZG1, B ALPHA, B120, B160, B70, B73, BAC2, BAG1, BAG2, BAG4, BAG7, BAM1, BAM2, BAM3, BAM5, BAP2, BARD1, BAS, BASS2, BAT1, BAT5, BBD1, BBX10, BBX12, BBX21,
BBX27, BBX29, BBX31, BBX9, BCA3, BCA4, BCA5, BCAT-1, BCAT-2, BCAT4, BCDH BETA1, BEE3, BEH3, BEL1, BEN1, BETA-UP, BFT, BG1, BG3, BG5, BGAL12, BGAL14, BGAL16, BGAL3, BGAL4,
BGAL5, BGLU12, BGLU14, BGLU17, BGLU18, BGLU24, BGLU25, BGLU28, BGLU31, BGLU36, BGLU41, BGLU43, BGLU44, BGLU47, BGLU5, BGLU7, bHLH11, bHLH121, BHLH32, bHLH38, bHLH39, BI1, BIA1, BIG, BIK1,
BIM2, BIM3, BIO1, BIP2, BIR6, BKI1, BLH11, BLH2, BLH3, BLH4, BLT, BME3, BMY3, BNQ2, BOA, BON1, BON2, BON3, BOP1, BOR1, BPA1, BPC3, BPC4, BPM4, BPM5,
BPS3, BR6OX2, BRC1, BRCA1, BRCC36A, BRCC36B, BRG1, BRG3, BRI1, BRIZ2, BRK1, BRL2, BRL3, BRM, BRX, BRX-LIKE3, BRXL4, BSK1, BSK2, BSK4, BSK8, BSL1, BSL2, BSL3, BSMT1,
BST1, BT1, BT3, BT4, BT5, BTI2, BTI3, BTS, BUB3.1, BXL1, BXL2, BXL3, bZIP16, bZIP19, bZIP2, bZIP23, BZIP27, BZIP28, bZIP4, bZIP44, bZIP5, bZIP52, BZIP53, BZIP61, bZIP7,
bZIP70, bZIP75, BZO2H1, BZR1, c-NAD-MDH1, C4H, CA2, CAB1, CAB3, CAC2, CAD1, CAF1, CAF1b, CAF2, CAK4, CALS5, CalS7, CAM1, CAM4, CAM5, CAM6, CAM7, CAM8, Cand1, CAND1,
Cand3, Cand6, Cand7, CARB, CaS, CAS1, CASP5, CAT3, CAT4, CAT6, CAT7, CAT8, CAX1, CAX2, CAX3, CAX4, CAX7, CB5-A, CB5-B, CB5-C, CB5-E, CB5LP, CBF1, CBL1, CBL10,
CBL5, CBL9, CBP60G, CBSX5, CBSX6, CCA1, CCB4, CCC1, CCD8, CCL, CCR1, CCR2, CCR3, CCR4, CCS52A2, CCT, CCT2, CCX4, CDC20.1, CDC27a, CDC48B, CDC48C, CDC6, CDEF1, CDF1,
CDF2, CDG1, CDI, CDKB1;1, CDKB1;2, CDKB2;1, CDKB2;2, CDKC2, CDKC;1, CDKD1;3, CDPK2, CDPK6, CDPMEK, CDS1, CDS2, CDS5, CDSP32, CDT1B, CEF, CEL5, CEN2, CENP-C, CEP3, CER10, CER3,
CER4, CER7, CER9, CERK1, CESA2, CESA4, CESA6, CF9, CFM2, CFM3A, CHAT, CHL, CHL-CPN10, ChlAKR, CHLI1, CHLM, CHR11, CHR17, CHR18, CHR34, CHR4, CHR42, CHR5, CHUP1, CHX17,
CHX18, CHX3, CHX4, CHX6A, CHX9, CHY1, CIA2, cICDH, CID12, CID4, CID5, CID6, CID9, CINV1, CIP1, CIP111, CIP7, CIPK1, CIPK12, CIPK13, CIPK15, CIPK18, CIPK19, CIPK20, CIPK23,
CIPK26, CIPK3, CIPK4, CIPK5, CIPK7, CIPK9, CK1, CKB1, CKB2, CKB3, CKB4, CKI1, CKL13, CKL2, CKL6, ckl7, CKS2, CKX3, CKX5, CLA1, CLASP, CLC-A, CLC-C, CLC-D, CLC-F,
CLC2, CLE1, CLE13, CLE14, CLE19, CLE2, CLE25, CLE26, CLE27, CLE41, CLE43, CLE44, CLE45, CLE5, CLE7, CLH1, CLL2, CLO4, CLPB2, CLPB3, CLS, CLT1, CLT2, CLV1, CM2,
CM3, CML11, CML23, CML30, CML37, CML41, CMPG2, CMT2, CMT3, CNBT1, CNGC1, CNGC12, CNGC13, CNGC15, CNGC17, CNGC18, CNGC19, CNGC5, CNGC6, CNGC7, CNGC8, CNX1, CNX3, COBL11, COBL6,
COBL8, COI1, COL1, COP1, COPT3, COV1, COX15, COX6B, CP1, CP29, CP33, CPC, CPD, cpHsc70-1, CPK14, CPK15, CPK21, CPK22, CPK25, CPK27, CPK28, CPK30, CPK31, CPK34, CPK5,
CPK9, CPL1, CPL2, CPL3, CPL4, Cpn60alpha2, CPSF100, CPSF160, CPSRP54, CPT, CPUORF47, CR88, CRA1, CRC, CRCK1, CRCK3, CRD1, CRF1, CRF10, CRF2, CRF3, CRF4, CRF8, CRH1, CRK,
CRK10, CRK15, CRK19, CRK20, CRK23, CRK27, CRK29, CRK3, CRK33, CRK38, CRK39, CRK42, CRK6, CRK7, CRK8, CRL, CRL1, CRLK1, CRLK2, CRN, CRR28, CRR3, CRR4, CRR7, CRS1,
CRSH, CRT1a, CRT3, CRY2, CRY3, CSD1, CSI1, CSLA03, CSLA11, CSLB06, CSLC12, CSLC5, CSLC6, CSLD2, CSLD6, CSLG2, CSN5A, CSN6A, CSN6B, CSR1, CSY1, CTEXP, CTF2A, CTF7, CUE1,
CUL1, CUL4, CVL1, CVP2, CW7, CW9, cwINV4, CXE16, CXE17, CXE18, CXE5, CXIP1, CXIP2, CYC1BAT, CYC3B, CYCA1;1, CYCA2;1, CYCA3;2, CYCA3;4, CYCB1;1, CYCB1;5, CYCB2;2, CYCB2;3, CYCD1;1, CYCD3;2,
CYCD6;1, CYCH;1, CYCP1;1, CYCP3;2, CYCP4;2, CYCT1;4, CYL1, CYP5, CYP51G1, CYP51G2, CYP702A5, CYP702A8, CYP704A1, CYP704A2, CYP705A12, CYP705A16, CYP705A17P, CYP705A18, CYP705A23, CYP705A24, CYP705A3, CYP705A4, CYP705A6, CYP705A9, CYP707A2,
CYP707A3, CYP707A4, CYP708A1, CYP708A2, CYP709B1, CYP709B2, CYP710A1, CYP710A2, CYP712A1, CYP712A2, CYP714A2, CYP715A1, CYP718, CYP71A12, CYP71A14, CYP71A20, CYP71A25, CYP71A27, CYP71B10, CYP71B11, CYP71B13, CYP71B18, CYP71B21, CYP71B23, CYP71B25,
CYP71B27, CYP71B35, CYP71B37, CYP71B4, CYP71B6, CYP71B7, CYP71B8, CYP721A1, CYP72A8, CYP72A9, CYP735A2, CYP76C1, CYP76C3, CYP76C5, CYP77A4, CYP77A6, CYP78A10, CYP78A5, CYP78A8, CYP78A9, CYP79A3P, CYP79B2, CYP79B3, CYP79C1, CYP79C2,
CYP79F1, CYP79F2, CYP81D11, CYP81D3, CYP81D4, CYP81D5, CYP81F3, CYP81K1, CYP83B1, CYP86A2, CYP86A8, CYP86B1, CYP86C3, CYP89A3, CYP89A5, CYP89A7, CYP90D1, CYP91A2, CYP93D1, CYP94B1, CYP94C1, CYP96A10, CYP96A12, CYP96A14P, CYP96A15,
CYP96A4, CYP96A7, CYP97A3, CYS1, CYSB, CYSD1, CYT1, CYTC-1, CYTC-2, D27, D6PK, D6PKL1, D6PKL2, DA1, DAC, DAD1, DAN1, DAR2, DAR3, DAR4, DAR6, DAU1, DAU2, DAW1, DAZ2,
DCF, DCL1, DCL3, DCP1, DCP2, DCP5, DCP5-L, DD18, DDF1, ddf2, DEAR2, DEAR3, DEG12, DEG13, DEG14, DEG15, DEG6, DEG7, DEG8, DEK1, DEL2, DELTA-OAT, DER1, DER2.2, DES1,
DET2, DEX1, DFB, DFL1, DFO, DG1, DGD1, DGD2, DGK3, DGK4, DGK5, DGK6, DGK7, DGL, DHDPS2, DHS, DI19, DIC3, DIM1A, DIM1B, DIP2, DIS1, DIS2, DiT1, DIT2.1,
DL1B, DL1C, DL1E, DLAH, DMC1, DML1, DML2, DMP7, DMR6, DMS3, DNF, DNMT2, DOF1, DOF2, DOF2.4, DOGT1, DOT2, DOT4, DOT5, DPA4, DPBF2, DPL1, DPMS1, DPMS3, DRB2,
DRD1, DREB1A, DREB2B, DRIP1, DRL1, DRP3A, DRP3B, DRT100, DRT101, DSEL, DSK2, DSS1(V), DTA2, DUF7, DUO3, DUR3, DWA1, DWA2, DWA3, DWF4, DXPS3, DXR, DYT1, E1 ALPHA, E12A11,
E2F3, EARLI1, EB1B, EBF1, EBF2, EBS1, EBS5, EC1.5, ECA1, ECA2, ECA3, ECA4, ECH2, ECR1, ECS1, ECT1, ECT10, ECT5, ECT6, ECT7, ECT8, EDA12, EDA16, EDA18, EDA24,
EDA25, EDA3, EDA30, EDA31, EDA39, EDA5, EDA6, EDA9, EDD1, EDF3, EDL2, EDM2, EDR1, EDR2, EDS1, EDS5, eEF-1Bb1, EEL, EER5, EFE, EFR, EFS, EGL3, EGY2, EHD1,
EHD2, EICBP.B, EIF2, EIF2 ALPHA, EIF2 BETA, EIF2 GAMMA, EIF3C, EIF3K, EIF4A-2, EIF4B1, EIF4B2, EIF4E, eIF6A, EIN2, ELF4-L2, ELF4-L4, ELF5, ELF5A-1, ELF9, ELI3-1, ELIP1, ELO1, ELO3, ELP, EMB1006,
EMB1025, EMB1030, emb1067, EMB1075, EMB1135, emb1138, emb1187, EMB1270, emb1273, EMB140, emb1427, emb1441, EMB1444, emb1507, emb1579, EMB1586, EMB1674, EMB1789, EMB1873, EMB1895, emb1967, EMB2016, emb2170, EMB2247, EMB2296
